microRNA set: Terf2ip
Species: Mus musculus
Database: miEAA, TransmiR Transcription factors precursor

microRNAs (1):
mmu-mir-6236
